negative regulation of calcineurin-NFAT signaling cascade
Gallus gallus, Gene Ontology annotations

Any process that stops, prevents, or reduces the frequency, rate or extent of the calcineurin-NFAT signaling cascade.

Identifier: GO:0070885
Synonyms: down regulation of calcineurin-NFAT signaling cascade; down-regulation of calcineurin-NFAT signaling cascade; downregulation of calcineurin-NFAT signaling cascade; negative regulation of calcineurin-NFAT signalling cascade
Parent terms: is a regulation of calcineurin-NFAT signaling cascade; is a negative regulation of calcineurin-mediated signaling
Regulates: negatively regulates calcineurin-NFAT signaling cascade
Aspect: biological process
Evidence codes: IBA biological aspect of ancestor; IEA electronic annotation; ISS sequence or structural similarity

Genes annotated directly (2):
- CHP1 (calcineurin like EF-hand protein 1): involved in, IBA; IEA; ISS
- FHL2 (four and a half LIM domains 2): involved in, IBA; IEA

Genes annotated directly: involved in, IEA (5):
ATP2B4 MYOZ2 MYOZ1 RCAN1 HOMER2
